TG(18:1(9Z)/18:0/18:3(9Z,12Z,15Z))[iso6]
Homo sapiens, Harmonizome dataset HMDB Metabolites of Enzymes

Link: http://www.hmdb.ca/metabolites/HMDB10456
Set type: metabolite
Association: protein-metabolite associations by manual literature curation
Measurement: association by literature curation

Genes (26):
GPAT3, LIPF, LPL, PNPLA3, MTTP, PLIN4, PNLIPRP1, CEL, DGAT2, PNLIPRP2, LIPG, MOGAT1, LIPE, MGLL, MOGAT3, MOGAT2, PNLIP, P4HB, PNLIPRP3, DGAT1, LIPC, PNPLA4, APOC2, CES1, PLB1,
PNPLA2
